GO term: endoplasmic reticulum tubular network membrane
Species: Drosophila melanogaster
Database: Gene Ontology annotations
Description: The membrane of the endoplasmic reticulum tubular network.
Identifier: GO:0098826
Parent terms: is a endoplasmic reticulum membrane; part of endoplasmic reticulum tubular network
Aspect: cellular component
Evidence codes: IC inferred by curator; IEA electronic annotation

Genes annotated directly (2):
- Lnpk (Lunapark): located in, IEA
- Rtnl1 (Reticulon-like1): is active in, IC PMID:36952540
